# autosomal dominant nonsyndromic deafness 84

Organism: Xenopus laevis
Source: Alliance of Genome Resources disease annotations
Evidence codes: IEA electronic annotation

An autosomal dominant nonsyndromic deafness characterized by bilateral, progressive sensorineural hearing loss with variable onset and audiogram shape that has material basis in heterozygous mutation in the ATP11A gene on chromosome 13q34.

Associated genes (2):
- atp11a.L (ATPase, class VI, type 11A L homeolog): implicated via orthology, IEA based on ATP11A (Hsa)
- atp11a.S (ATPase, class VI, type 11A S homeolog): implicated via orthology, IEA based on ATP11A (Hsa)

Identifier: DOID:0070604
Synonyms: autosomal dominant deafness 84; DFNA84; HEARING LOSS, AUTOSOMAL DOMINANT 84
Parent terms: is a autosomal dominant nonsyndromic deafness
